Notch-3 receptor (NOTCH3)
Therapeutic Target Database, clinical trial target

Gene: NOTCH3
Synonyms: Notch 3 intracellular domain; Notch 3; Neurogenic locus notch homolog protein 3
Class: Notch protein
Function: Upon ligand activation through the released notch intracellular domain (NICD) it forms a transcriptional activator complex with RBPJ/RBPSUH and activates genes of the enhancer of split locus. Affects the implementation of differentiation, proliferation and apoptotic programs. Functions as a receptor for membrane-bound ligands Jagged1, Jagged2 and Delta1 to regulate cell-fate determination.

Drugs by highest clinical status
Phase 2: Tarextumab (modulator)
